Mpp10 complex
Mus musculus, Gene Ontology annotations

A protein complex that forms a subcomplex of the 90S preribosome. In S. cerevisiae, it is composed of Mpp10p, Imp3p and Imp4p.

Identifier: GO:0034457
Parent terms: is a nuclear protein-containing complex; part of nucleolus; part of 90S preribosome
Aspect: cellular component
Evidence codes: IBA biological aspect of ancestor; IEA electronic annotation; ISO sequence orthology

Genes annotated directly (3):
- Imp3 (IMP3, U3 small nucleolar ribonucleoprotein): part of, ISO; IBA; IEA
- Imp4 (IMP4, U3 small nucleolar ribonucleoprotein): part of, ISO; IBA; IEA
- Mphosph10 (M-phase phosphoprotein 10 (U3 small nucleolar ribonucleoprotein)): part of, IEA; IBA; ISO
